Factor: ZNF574 (zinc finger protein 574) (part 3 of 4)
Species: Homo sapiens
Database: GTRD 20.06
Method: at least one ChIP-seq meta-cluster of the factor in the promoter, -1000 to +100 bp from the transcription start site

Bound genes, continued:
KIAA0319L, KIAA0586, KIAA0825, KIAA1143, KIAA1191, KIAA1586, KIAA1671, KIAA1958, KIAA2013, KIF11, KIF13B, KIF14, KIF15, KIF18B, KIF1B, KIF1C, KIF20A, KIF20B, KIF21A, KIF22, KIF23, KIF23-AS1, KIF26A, KIF2A, KIF2C,
KIF3A, KIF3B, KIF3C, KIF9, KIFAP3, KIFC2, KIFC3, KITLG, KIZ, KLC1, KLC4, KLF6, KLHDC10, KLHDC2, KLHDC3, KLHDC4, KLHDC8B, KLHDC9, KLHL10, KLHL11, KLHL12, KLHL17, KLHL18, KLHL20, KLHL21,
KLHL22, KLHL24, KLHL27, KLHL28, KLHL32, KLHL7, KLHL9, KLK10, KLLN, KLRK1, KMT2A, KMT2B, KMT2C, KMT2D, KMT5A, KMT5B, KMT5C, KNL1, KNOP1, KNSTRN, KPNA2, KPNA3, KPNA4, KPNA6, KPTN,
KRABD2, KRABD5, KRAS, KRIT1, KRR1, KRT18, KRT19, KRT19P2, KRT8, KRT80, KRTAP5-14P, KRTCAP2, KRTDAP, KTI12, KXD1, KYAT1, L2HGDH, L3MBTL2, LACTB2, LACTB2-AS1, LAMA3, LAMA4, LAMB2, LAMC1, LAMP1,
LAMP5-AS1, LAMTOR2, LAMTOR3, LAMTOR4, LAMTOR5, LAMTOR5-AS1, LAPTM4A, LARGE1, LARP1, LARP1B, LARP4, LARP6, LARS1, LARS2, LAS1L, LASP1, LATS2, LBHD1, LBR, LBX1, LBX1-AS1, LCDR, LCMT1, LCMT1-AS1, LCMT2,
LCN15, LCN8, LCOR, LCORL, LCP1, LDAF1, LDAH, LDHB, LDLR, LEF1, LEF1-AS1, LEMD1, LEMD2, LEMD3, LENG8, LENG8-AS1, LENG9, LEO1, LEPR, LEPROT, LEPROTL1, LETM1, LETM2, LETMD1, LGALS1,
LGALS3BP, LGALS8, LGALS8-AS1, LGI1, LGI4, LGMN, LGR5, LGR6, LHFPL5, LHPP, LHX1, LHX2, LHX9, LIAS, LIFR, LIG1, LIG3, LIG4, LIMA1, LIMD2, LIMS1, LIN28B, LIN28B-AS1, LIN37, LIN52,
LIN54, LIN7B, LIN7C, LIN9, LINC-PINT, LINC00240, LINC00339, LINC00355, LINC00466, LINC00467, LINC00473, LINC00574, LINC00652, LINC00662, LINC00665, LINC00667, LINC00680, LINC00853, LINC00863, LINC00886, LINC00896, LINC00910, LINC00941, LINC00957, LINC01010,
LINC01012, LINC01126, LINC01132, LINC01140, LINC01144, LINC01152, LINC01168, LINC01227, LINC01260, LINC01273, LINC01275, LINC01278, LINC01359, LINC01409, LINC01426, LINC01431, LINC01508, LINC01535, LINC01547, LINC01549, LINC01569, LINC01585, LINC01586, LINC01607, LINC01623,
LINC01635, LINC01703, LINC01767, LINC01775, LINC01778, LINC01844, LINC01852, LINC01944, LINC01970, LINC02026, LINC02029, LINC02166, LINC02202, LINC02236, LINC02268, LINC02288, LINC02352, LINC02361, LINC02366, LINC02387, LINC02453, LINC02593, LINC02609, LINC02614, LINC02615,
LINC02643, LINC02709, LINC02722, LINC02724, LINC02733, LINC02815, LINC02980, LINC02982, LINC02983, LINC02987, LINC03014, LINC03015, LINC03021, LINC03057, LINC03143, LINC03235, LINGO1-AS2, LIPH, LIPT1, LIX1, LIX1L-AS1, LL0XNC01-250H12.3, LLGL1, LLGL2, LLPH,
LLPH-DT, LMAN1, LMAN2, LMAN2L, LMBR1, LMBR1L, LMBRD1, LMBRD2, LMCD1, LMF1, LMF2, LMNA, LMNB1, LMNB1-DT, LMNB2, LMNTD1, LMO1, LMTK2, LMTK3, LNCMB1, LNCTAM34A, LNP1, LNX2, LOC100130612, LOC100288637,
LOC100419318, LOC100419928, LOC100422399, LOC100506235, LOC100507053, LOC100507250, LOC100652758, LOC100996437, LOC101926964, LOC101927164, LOC101927572, LOC101927608, LOC101927702, LOC101928053, LOC101928796, LOC101928924, LOC101929408, LOC101929566, LOC101929657, LOC102724087, LOC105369167, LOC105369885, LOC105370103, LOC105370532, LOC105371083,
LOC105371240, LOC105372295, LOC105372430, LOC105372480, LOC105372969, LOC105373496, LOC105374971, LOC105376805, LOC105376892, LOC105377134, LOC105379342, LOC107984643, LOC107985020, LOC124900192, LOC124900217, LOC124900275, LOC124900339, LOC124900361, LOC124900421, LOC124901355, LOC124902108, LOC124902280, LOC124902769, LOC124902860, LOC124903031,
LOC124903629, LOC124903667, LOC124903670, LOC124903931, LOC124904522, LOC124904542, LOC124904546, LOC124904642, LOC124904695, LOC124904795, LOC124904917, LOC124905134, LOC127814295, LOC646012, LOC729732, LOC730098, LOC730668, LONP1, LONP2, LOX, LOXL1, LOXL1-AS1, LPAR3, LPCAT3, LPCAT4,
LPGAT1, LPGAT1-AS1, LPIN3, LPXN, LRCH4, LRFN2, LRFN4, LRGUK, LRIF1, LRIG2, LRP1, LRP10, LRP2BP, LRP3, LRP6, LRPAP1, LRPPRC, LRR1, LRRC1, LRRC14, LRRC17, LRRC20, LRRC23, LRRC27, LRRC28,
LRRC36, LRRC37A17P, LRRC37A3, LRRC37A5P, LRRC37B, LRRC40, LRRC46, LRRC47, LRRC49, LRRC51, LRRC57, LRRC59, LRRC61, LRRC63, LRRC71, LRRC8A, LRRC8D, LRRCC1, LRRD1, LRRFIP2, LRRIQ1, LRRIQ3, LRSAM1, LRWD1, LSG1,
LSM1, LSM10, LSM11, LSM14A, LSM14B, LSM2, LSM4, LSM5, LSM6, LSM7, LSM8, LSR, LTA4H, LTAP1, LTB4R2, LTBP1, LTBP4, LTN1, LTO1, LTV1, LUC7L, LUC7L2, LUC7L3, LURAP1L, LUZP1,
LXN, LY6K, LYAR, LYPD5, LYPLA2, LYRM1, LYRM4, LYRM7, LYSMD1, LYSMD3, LYST, LZIC, LZTFL1, LZTR1, LZTS2, LZTS3, MACO1, MACROD1, MAD1L1, MAD2L1BP, MADCAM1, MADD, MAF1, MAFA, MAFB,
MAGED1, MAGI2-AS3, MAGI3, MAGOH, MAGOH-DT, MAGOHB, MAHAC, MAIP1, MAK16, MALAT1, MALSU1, MAML3, MAMSTR, MAN1B1, MAN2A2, MAN2B1, MAN2C1, MANBAL, MANEA-DT, MANF, MANSC1, MAP1B, MAP1LC3B, MAP2, MAP2K1,
MAP2K2, MAP2K5, MAP2K5-DT, MAP2K6, MAP2K7, MAP3K10, MAP3K11, MAP3K12, MAP3K13, MAP3K3, MAP3K5, MAP3K6, MAP3K7, MAP3K9, MAP3K9-DT, MAP4, MAP4K1, MAP4K1-AS1, MAP4K2, MAP4K3, MAP4K3-DT, MAP4K5, MAP7, MAP7-AS1, MAPDA,
MAPK14, MAPK1IP1L, MAPK3, MAPK4, MAPK7, MAPK9-DT, MAPKAP1, MAPKAPK3, MAPKAPK5, MAPKAPK5-AS1, MAPKBP1, MAPT, MARCHF3, MARCHF5, MARCHF6, MARCHF6-DT, MARCHF7, MARCHF8, MARF1, MARK3, MARK4, MARS1, MARS2, MARVELD2, MASCRNA,
MAST2, MASTL, MAT1A, MAT2A, MATCAP2, MATN1, MATR3, MAU2, MAX, MAZ, MBD1, MBD2, MBD3, MBD3L1, MBD5, MBD6, MBIP, MBL1P, MBNL1, MBNL3, MBP, MBTD1, MBTPS1, MBTPS2, MC1R,
MCAM, MCAT, MCC, MCCC2, MCEE, MCF2L, MCFD2, MCL1, MCM10, MCM2, MCM3, MCM3AP, MCM4, MCM5, MCM7, MCM8, MCM8-AS1, MCM9, MCMBP, MCOLN1, MCPH1, MCPH1-DT, MCRIP1, MCRIP2, MCRS1,
MCTS1, MCTS2, MCU, MCUB, MDC1, MDGA1, MDH1, MDH1B, MDH2, MDM2, MDM4, MDN1, MDP1, ME2, MEA1, MECR, MED10, MED11, MED12L, MED13, MED14, MED15, MED16, MED17, MED18,
MED19, MED20, MED21, MED22, MED23, MED25, MED26, MED27, MED28, MED28-DT, MED30, MED31, MED4, MED6, MED8, MED9, MEF2A, MEF2C, MEF2D, MEGF10, MEGF8, MEIOC, MEIS1, MEIS2, MEIS3,
MELK, MEMO1, MEMO1P4, MEN1, MESD, MEST, METAP1, METAP1D, METAP2, Metazoa_SRP, METTL1, METTL13, METTL14, METTL14-DT, METTL15, METTL16, METTL17, METTL18, METTL21A, METTL25, METTL25B, METTL27, METTL2A, METTL2B, METTL3,
METTL4, METTL5, METTL8, METTL9, MEX3A, MEX3C, MFAP1, MFAP3, MFF, MFF-DT, MFGE8, MFN1, MFNG, MFSD1, MFSD11, MFSD6, MGA, MGAT2, MGAT3, MGAT4B, MGC16275, MGME1, MGMT, MGRN1, MGST2,
MGST3, MIA2, MIA2-AS1, MIA3, MIAT, MIATNB, MIB1, MIB2, MICA, MICALL1, MICB, MICOS10, MICOS10-DT, MICOS13, MICU1, MICU2, MIDEAS, MIEF1, MIEF2, MIEN1, MIF, MIGA1, MIMS1, MINCR, MINDY1,
MINDY3, MINPP1, MIPEP, MIPEPP3, MIPOL1, MIR1231, MIR124-1HG, MIR1273C, MIR1284, MIR1289-1, MIR1302-3, MIR148B, MIR153-1, MIR1913, MIR1915, MIR194-1, MIR2113HG, MIR2276, MIR22HG, MIR3124, MIR3143, MIR3181, MIR3188, MIR3190, MIR320A,
MIR3613, MIR3621, MIR3661, MIR3663, MIR3928, MIR4449, MIR4453HG, MIR4458HG, MIR4466, MIR4470, MIR4479, MIR449C, MIR4500HG, MIR4512, MIR4519, MIR4521, MIR4638, MIR4645, MIR4672, MIR4674, MIR4710, MIR4716, MIR4727, MIR4733, MIR4734,
MIR4754, MIR4799, MIR4999, MIR5087, MIR5091, MIR548AL, MIR548AW, MIR5588, MIR5695, MIR5696, MIR5708, MIR6068, MIR6090, MIR615, MIR638, MIR6512, MIR6768, MIR6781, MIR6790, MIR6815, MIR6853, MIR7-3, MIR7-3HG, MIR7153, MIR7160,
MIR759, MIR762HG, MIR9-1HG, MIS12, MIS18A, MIS18BP1, MISFA, MITD1, MITF, MIX23, MKI67, MKKS, MKLN1-AS, MKRN1, MKRN2, MKRN3, MKS1, MLEC, MLF2, MLH1, MLLT1, MLLT6, MLXIP, MMACHC, MMADHC,
MMS22L, MMUT, MNAT1, MND1, MNT, MNX1, MOB1B, MOB3A, MOB4, MOGS, MOK, MON1A, MON2, MORC3, MORC4, MORF4L1, MORF4L2, MORN1, MORN2, MORN4, MOSPD1, MOSPD3, MPC1, MPC2, MPDU1-AS1,
MPHOSPH10, MPHOSPH9, MPI, MPLKIP, MPND, MPP1, MPPE1, MPV17, MPV17L2, MPZL2, MPZL3, MR1, MRC2, MRFAP1L1, MRI1, MRM1, MRM3, MRNIP, MRNIP-DT, MRO, MROH8, MRPL1, MRPL10, MRPL11, MRPL12,
MRPL13, MRPL15, MRPL16, MRPL17, MRPL18, MRPL19, MRPL2, MRPL20, MRPL20-AS1, MRPL21, MRPL22, MRPL24, MRPL27, MRPL28, MRPL3, MRPL30, MRPL32, MRPL33, MRPL35, MRPL36, MRPL37, MRPL38, MRPL39, MRPL4, MRPL40,
MRPL41, MRPL42, MRPL43, MRPL44, MRPL46, MRPL47, MRPL48, MRPL49, MRPL50, MRPL51, MRPL52, MRPL54, MRPL55, MRPL57, MRPL58, MRPL9, MRPS10, MRPS11, MRPS14, MRPS15, MRPS16, MRPS18A, MRPS18C, MRPS2, MRPS21,
MRPS22, MRPS23, MRPS24, MRPS25, MRPS26, MRPS27, MRPS28, MRPS30, MRPS30-DT, MRPS31, MRPS31P5, MRPS33, MRPS34, MRPS35, MRPS5, MRPS6, MRPS7, MRTFA, MRTFB, MRTO4, MS4A8, MSANTD2, MSANTD2-AS1, MSANTD4, MSL2,
MSL3, MSMO1, MSMP, MSRB3, MST1, MSTO1, MT-ND1, MT-TL1, MTA1, MTA2, MTAP, MTBP, MTCL3, MTCO3P12, MTDH, MTERF1, MTERF2, MTERF4, MTF1, MTF2, MTFR1, MTFR1L, MTG1, MTG2, MTHFD1L,
MTHFD2, MTHFD2L, MTHFR, MTIF2, MTIF3, MTLN, MTM1, MTMR10, MTMR12, MTMR14, MTMR2, MTMR4, MTMR7, MTMR9, MTND5P11, MTO1, MTOR, MTPAP, MTPN, MTR, MTRES1, MTREX, MTRF1, MTRF1L, MTTP,
MTX1, MTX2, MUL1, MUS81, MVB12A, MVD, MX1, MXD3, MXI1, MXRA7, MYBBP1A, MYBL1, MYC, MYCBP, MYCBP2, MYDGF, MYG1, MYH9, MYH9-DT, MYL12-AS1, MYL12A, MYL12B, MYL5, MYL6, MYL6B,
MYLIP, MYNN, MYO15B, MYO19, MYO1A, MYO1E, MYO1H, MYO3B-AS1, MYO5C, MYO9A, MYOF, MYOM1, MYOM3, MYORG, MYSM1, MZB1, MZF1, MZT1, MZT2B, N4BP2L1, N4BP2L2, N4BP3, NAA10, NAA15, NAA16,
NAA20, NAA25, NAA40, NAA50, NAA60, NAA80, NAAA, NAALADL2, NAB2, NABP2, NACA, NACC1, NADK2, NAE1, NAF1, NAGA, NAGPA, NALCN, NALT1, NANP, NANS, NAPA, NAPB, NAPEPLD, NAPG,
NARS1, NASP, NAT1, NAT10, NAT9, NAV2, NAXD, NBAS, NBDY, NBEA, NBEAL1, NBEAL2, NBN, NBPF11, NBPF12, NBR1, NBR2, NCAM1, NCAM1-AS2, NCAPD2, NCAPD3, NCAPG, NCAPG2, NCAPH2, NCBP1,
NCBP2, NCBP2AS2, NCBP2L, NCBP3, NCDN, NCEH1, NCLN, NCOA2, NCOA3, NCOA4, NCOA5, NCOA7, NCOR1, NCOR2, NCSTN, NDC1, NDC80, NDE1, NDEL1, NDFIP1, NDFIP2, NDFIP2-AS1, NDOR1, NDRG3, NDST2,
NDST4, NDUFA10, NDUFA11, NDUFA12, NDUFA13, NDUFA2, NDUFA6, NDUFA6-DT, NDUFA7, NDUFA9, NDUFAB1, NDUFAF1, NDUFAF2, NDUFAF3, NDUFAF4, NDUFAF5, NDUFAF6, NDUFAF7, NDUFB10, NDUFB11, NDUFB2-AS1, NDUFB3, NDUFB5, NDUFB6, NDUFB7,
NDUFB8, NDUFB9, NDUFC1, NDUFC2, NDUFC2-KCTD14, NDUFS2, NDUFS3, NDUFS4, NDUFS5, NDUFS6, NDUFS7, NDUFV1, NDUFV1-DT, NDUFV2-AS1, NDUFV3, NEAT1, NECAP1, NECAP2, NECTIN2, NEDD1, NEDD4, NEDD8, NEGR1, NEIL1, NEIL3,
NEK1, NEK11, NEK2, NEK2-DT, NEK4, NEK5, NEK7, NEK8, NEK9, NELFB, NELFE, NELL2, NEMF, NEMP1, NEMP2, NEMP2-DT, NES, NEU1, NEU3, NEURL2, NEURL4, NEXN, NF1, NFATC2IP, NFATC4,
NFE2L1, NFE2L1-DT, NFE2L2, NFIA, NFIA-AS1, NFIB, NFKB2, NFKBIA, NFKBIB, NFKBID, NFKBIL1, NFKBIZ, NFS1, NFU1, NFX1, NFXL1, NFYA, NFYB, NFYC, NGLY1, NGRN, NHEJ1, NHLRC3, NHP2, NHSL1,
NIBAN3, NICN1, NIF3L1, NIFK-AS1, NIP7, NIPAL1, NIPBL, NISCH, NIT1, NKAIN1, NKAIN4, NKAP, NKAPD1, NKAPP1, NKIRAS1, NKIRAS2, NKRF, NKX2-1, NKX2-2, NKX6-1, NLE1, NLGN1, NLGN2, NLK, NLN,
NLRP14, NME1, NME1-NME2, NME2, NME5, NME6, NME7, NMNAT1, NMRAL1, NMRK1, NMT1, NNT, NOB1, NOC2L, NOC3L, NOC4L, NOL10, NOL11, NOL12, NOL3, NOL4, NOL6, NOL7, NOL8, NOL9,
NOLC1, NOM1, NOMO1, NOMO2, NOMO3, NOP10, NOP14, NOP16, NOP53, NOP58, NOP9, NOPCHAP1, NORAD, NOS3, NOSIP, NOTCH1, NOTUM, NOXA1, NOXO1, NPAS3, NPAT, NPDC1, NPHP4, NPHS1, NPIPB2,
NPL, NPLOC4, NPPC, NPR3, NPRL3, NPTN, NPTX1, NPTX2, NPW, NQO1-AS1, NR1D1, NR1D2, NR1H2, NR1H3, NR2C1, NR2C2, NR2C2AP, NR2F1, NR2F1-AS1, NR2F2, NR3C1, NR3C1P1, NR6A1, NRAS, NRAV,
NRBF2, NRDC, NRDE2, NREP, NRF1, NRG4, NRIP1, NRIP2, NRM, NRN1, NRP2, NSA2, NSFL1C, NSG1, NSG2, NSL1, NSMCE1, NSMCE1-DT, NSMCE2, NSMCE3, NSMCE4A, NSRP1, NSUN2, NSUN3, NSUN4,
NSUN5, NSUN6, NT5C, NT5C2, NT5C3B, NT5DC3, NTAN1, NTHL1, NTMT1, NTRK2, NUB1, NUBP1, NUBP2, NUBPL, NUCB1, NUCB1-AS1, NUCB2, NUCKS1, NUCLEOLIN, NUDC, NUDCD1, NUDCD2, NUDCD3, NUDT12, NUDT13,
NUDT15, NUDT16-DT, NUDT17, NUDT19, NUDT21, NUDT22, NUDT5, NUDT9, NUF2, NUFIP1, NUFIP2, NUMA1, NUP107, NUP153, NUP155, NUP160, NUP188, NUP205, NUP214, NUP35, NUP37, NUP42, NUP43, NUP54, NUP58,
NUP62, NUP88, NUP98, NUS1, NUSAP1, NUTM1, NUTM2A-AS1, NUTM2B-AS1, NVL, NXF1, NXN, NXT1, NXT2, NYAP1, OARD1, OAT, OAZ2, OAZ3, OBI1, OCEL1, OCLN, OCRL, ODAD3, ODF2L, ODR4,
OFD1, OGA, OGDH, OGFOD1, OGFOD2, OGFOD3, OGG1, OGT, OIP5, OLFML2B, OLIG2, OMA1, OPA1, OPHN1, OPN3, OPTN, ORC2, ORC3, ORC4, ORC5, ORMDL1, ORMDL3, OS9, OSBPL11, OSBPL1A,
OSBPL7, OSBPL8, OSCP1, OSER1, OSER1-DT, OSGEP, OSGEPL1, OSGEPL1-AS1, OSGIN1, OSR2, OST4, OSTC, OSTM1, OTUB1, OTUB2, OTUD3, OTUD4, OTUD5, OTUD6B, OTUD6B-AS1, OTUD7B, OTULIN, OTULIN-DT, OTX1, OVCA2,
OVOS2P, OXA1L, OXA1L-DT, OXCT1, OXLD1, OXNAD1, OXR1, OXSM, OXSR1, P2RX2, P2RX4, P2RX5, P2RX6, P2RY2, P3H3, P3H4, P4HA1, P4HB, PA2G4, PAAF1, PABIR1, PABIR3, PABPC1, PABPC4, PABPN1,
PACC1, PACRG, PACRGL, PACS1, PACSIN2, PAFAH1B3, PAFAH2, PAGR1, PAIP1, PAIP2B, PAK1, PAK2, PALB2, PALM2, PALM2AKAP2, PALM3, PALMD, PAM, PAMR1, PAN2, PANK1, PANK1-AS1, PANK2, PANK3, PANK4,
PANO1, PANX1, PAPOLA, PAPOLG, PAQR3, PAQR4, PAQR9-AS1, PARD3B, PARD6A, PARGP1, PARL, PARN, PARP12, PARP14, PARP16, PARP2, PARP3, PARP4, PARP6, PARPBP, PARS2, PASK, PATZ1, PAWRP1, PAX2,
PAXBP1, PBDC1, PBK, PBLD, PBRM1, PBX1, PBX3, PCAT19, PCBD1, PCBD2, PCBP1-AS1, PCBP2, PCBP4, PCCA, PCDH1, PCDH15, PCDH9, PCDHAC1, PCDHB14, PCDHGA7, PCDHGB1, PCDHGB5, PCDHGC3, PCED1A, PCGF3-AS1,
PCGF6, PCID2, PCIF1, PCK2, PCLAF, PCM1, PCMTD2, PCNA, PCNP, PCNT, PCNX3, PCNX4, PCNX4-DT, PCOLCE, PCSK5, PCSK6, PCSK6-AS1, PCSK7, PCTP, PCYT1A, PDAP1, PDCD10, PDCD11, PDCD2, PDCD5,
PDCD6, PDCD6IP, PDCD7, PDCL, PDCL3, PDE11A, PDE2A, PDE2A-AS1, PDE4A, PDE4D, PDE4DIPP6, PDE5A, PDE6D, PDE7A, PDE7B-AS1, PDE8A, PDF, PDGFB, PDHA1, PDHB, PDIA3, PDIA5, PDIK1L, PDK2, PDK3,
PDK4, PDLIM1, PDLIM5, PDRG1, PDS5A, PDSS1, PDSS2, PDXDC1, PDXDC2P, PDXDC2P-NPIPB14P, PDXK, PDZD2, PDZD7, PEAK1, PEBP1, PEBP4, PECR, PEF1, PELI1, PELO-AS1, PELP1, PELP1-DT, PEMT, PEPD, PER1,
PES1, PET100, PET117, PEX1, PEX10, PEX11A, PEX11B, PEX12, PEX13, PEX14, PEX16, PEX19, PEX2, PEX26, PEX3, PEX39, PEX5, PEX6, PEX7, PFDN2, PFDN5, PFKFB2, PFKFB3, PFKFB3-AS1, PFKL,
PFKM, PGAM1P5, PGAM5, PGAP1, PGAP2, PGAP3, PGAP4, PGBD1, PGBD2, PGBD4, PGBD5, PGCKA1, PGD, PGF, PGGT1B, PGK1, PGLS, PGLS-DT, PGM1, PGM2, PGM2L1, PGP, PGRMC1, PGS1, PHACTR3,
PHACTR4, PHAX, PHB1, PHB2, PHF1, PHF12, PHF13, PHF20, PHF21A, PHF23, PHF6, PHF7, PHIP, PHKA2, PHKG2, PHLDA1, PHLDA3, PHLDB3, PHLPP1, PHOSPHO1, PHOSPHO2, PHPT1, PHRF1, PHTF2, PHYH,
PHYHIP, PI4K2A, PI4KA, PI4KB, PIAS1, PIAS3, PIBF1, PICART1, PICK1, PIERCE1, PIERCE2, PIF1, PIGB, PIGBOS1, PIGC, PIGG, PIGH, PIGK, PIGL, PIGM, PIGO, PIGO-AS1, PIGU, PIGW, PIH1D1,
PIH1D2, PIK3C3, PIK3CA, PIK3CA-DT, PIK3IP1, PIK3R1, PIK3R2, PIKFYVE, PIM1, PIM3, PIMREG, PIN4, PINX1, PIP4K2B, PIP4K2C, PIP4P1, PIP4P2, PIP5KL1, PIPOX, PITHD1, PITPNM2, PITX2, PIWIL4, PJA2, PJVK,
PKD2L2, PKN1, PKN3, PKNOX1, PLA2G4C, PLA2G4E-AS1, PLA2G6, PLAA, PLAC8, PLAC9, PLAGL2, PLAT, PLAUR, PLCB4, PLCD1, PLCXD1, PLCXD2, PLD1, PLD3, PLEKHA1, PLEKHA6, PLEKHA7, PLEKHA8, PLEKHA8P1, PLEKHB2,
PLEKHF2, PLEKHG2, PLEKHG4, PLEKHG4B, PLEKHG5, PLEKHH1, PLEKHJ1, PLEKHM3, PLK1, PLK2, PLK4, PLOD1, PLPBP, PLPP1, PLPP3, PLPP6, PLPP7, PLRG1, PLS1, PLSCR1, PLTP, PLXDC1, PLXNB1, PLXNB2, PLXNB3,
PMEL, PMF1, PMF1-BGLAP, PML, PMP22, PMPCA, PMPCB, PMS2CL, PMS2P3, PMS2P4, PNISR, PNKD, PNKP, PNN, PNO1, PNPLA3, PNPLA6, PNPLA7, PNPLA8, PNPO, PNPT1, PNRC1, PNRC2, POC1A, POC1B-GALNT4,
PODXL, POFUT1, POFUT2, POFUT3, POGK, POGLUT1, POGLUT2, POGZ, POLA1, POLD1, POLD3, POLDIP2, POLDIP3, POLE, POLE3, POLE4, POLH, POLI, POLK, POLL, POLM, POLQ, POLR1A, POLR1B, POLR1C,
POLR1E, POLR1F, POLR1G, POLR1H, POLR1HASP, POLR2B, POLR2C, POLR2E, POLR2F, POLR2G, POLR2H, POLR2J, POLR2J3-UPK3BL2, POLR2J4, POLR2K, POLR2L, POLR2LP1, POLR2M, POLR3A, POLR3B, POLR3C, POLR3D, POLR3E, POLR3F, POLR3K,
POLRMT, POM121, POM121C, POM121L2, POMGNT1, POMGNT2, POMP, POMT1, POMT2, PON2, POP1, POP4, POR, POT1, POU2F1, POU2F3, POU3F2, POU6F2, PPA1, PPA2, PPARD, PPARG, PPARGC1B, PPCDC, PPEF1,
PPFIA3, PPFIA4, PPFIBP1, PPFIBP2, PPHLN1, PPIA, PPIAP68, PPID, PPIE, PPIEL, PPIL2, PPIL3, PPIL4, PPIP5K2, PPM1A, PPM1B, PPM1E, PPM1F, PPM1G, PPM1H, PPM1J, PPM1K, PPM1K-DT, PPOX, PPP1CC,
PPP1R11, PPP1R12A, PPP1R12B, PPP1R12C, PPP1R13B, PPP1R13B-DT, PPP1R13L, PPP1R14B, PPP1R15A, PPP1R15B, PPP1R16A, PPP1R18, PPP1R21, PPP1R35, PPP1R37, PPP1R3B, PPP1R3D, PPP1R3E, PPP1R3F, PPP1R7, PPP1R8, PPP2CA, PPP2CB, PPP2R3B, PPP2R3C,
PPP2R5B, PPP2R5C, PPP3CB, PPP3CB-AS1, PPP3R1, PPP4C, PPP4R3B, PPP4R3B-DT, PPP5D1P, PPP6C, PPP6R1, PPP6R3, PPRC1, PPT1, PPT2, PPT2-EGFL8, PPWD1, PQBP1, PRADC1, PRAF2, PRANCR, PRC1, PRCC, PRCP, PRDM1,
PRDM10, PRDM10-DT, PRDM2, PRDM4, PRDX1, PRDX2, PRDX5, PRDX6, PREB, PRECSIT, PRELID1, PRELID2, PRELID3A, PRELID3B, PRELID3BP5, PREP, PRH1, PRH1-PRR4, PRICKLE1, PRICKLE2-AS3, PRICKLE3, PRIM1, PRKAA1, PRKAA2, PRKAB1,
PRKAB2, PRKACA, PRKACB, PRKAG1, PRKAR2A-AS1, PRKCE, PRKCI, PRKCQ, PRKCQ-AS1, PRKCSH, PRKD2, PRKDC, PRKG1-AS1, PRKN, PRKRA, PRKRIP1, PRMT2IP, PRMT5, PRMT5-DT, PRMT6, PRMT7, PRMT9, PRNP, PROCA1, PRORP,
PROSER1, PROSER2-AS1, PROSER3, PROX1, PROX1-AS1, PRP4K, PRPF18, PRPF19, PRPF3, PRPF31, PRPF38B, PRPF39-DT, PRPF4, PRPF40A, PRPF40B, PRPF6, PRPS1, PRPSAP1, PRPSAP2, PRR11, PRR13, PRR14, PRR14L, PRR3, PRR4,
PRRC2A, PRRC2C, PRRG2, PRRT1, PRRT2, PRRT3, PRRT3-AS1, PRSS12, PRSS16, PRSS23, PRSS27, PRSS48, PRUNE1, PRUNE2, PRXL2B, PSCA, PSD3, PSEN1, PSENEN, PSG4, PSIP1, PSMA1, PSMA2, PSMA3, PSMA3-AS1,
PSMA4, PSMA5, PSMA6, PSMB1, PSMB3, PSMB4, PSMB5, PSMB6, PSMB7, PSMB8, PSMB9, PSMC1, PSMC2, PSMC3IP, PSMC4, PSMC5, PSMD1, PSMD10, PSMD11, PSMD12, PSMD13, PSMD2, PSMD3, PSMD4, PSMD6,
PSMD7, PSMD7-DT, PSMD8, PSME3, PSME4, PSMF1, PSMG1, PSMG2, PSMG3, PSMG3-AS1, PSORS1C1, PSORS1C2, PSPH, PSTK, PSTPIP2, PTBP1, PTCD1, PTCD2, PTCD3, PTCH1, PTCH2, PTDSS2, PTEN, PTENP1, PTENP1-AS,
PTGER4, PTGES2, PTGES2-DT, PTGES3, PTGES3L, PTGES3L-AARSD1, PTGR1, PTGR2, PTK2B, PTK6, PTK7, PTMA, PTMS, PTOV1, PTP4A1, PTP4A2, PTPA, PTPMT1, PTPN1, PTPN11, PTPN12, PTPN18, PTPN21, PTPN23, PTPN4,
PTPN9, PTPRF, PTPRM, PTPRN, PTRH1, PTRH2, PTRHD1, PTS, PTTG1, PTTG1IP, PUF60, PUM1, PUM3, PURB, PUS1, PUS10, PUS3, PUS7L, PVALB, PVT1, PWP1, PWWP2A, PWWP3A, PXMP2, PXMP4,
PXN, PXN-AS1, PYCR2, PYGB, PYGL, PYGO2, PYM1, PYROXD1, PYROXD2, PYURF, QARS1, QNG1, QPCT, QPRT, QRFPR, QRICH1, QRSL1, QSOX1, QTRT1, QTRT2, R3HCC1, R3HCC1L, R3HDM2, R3HDM2-DT, RAB11A,
RAB11B, RAB11B-AS1, RAB11FIP1, RAB12, RAB13, RAB18, RAB1A, RAB1B, RAB23, RAB24, RAB27A, RAB29, RAB2B, RAB30, RAB30-DT, RAB32, RAB33B, RAB33B-AS1, RAB35, RAB37, RAB3C, RAB3D, RAB3GAP1, RAB3GAP2, RAB40C,
RAB4B, RAB5A, RAB5B, RAB5C, RAB5IF, RAB6A, RAB7A, RAB8A, RAB8B, RABAC1, RABEPK, RABGAP1, RABGAP1L, RABGAP1L-AS1, RABGEF1, RABGGTA, RABL3, RAC1, RACGAP1, RACK1, RAD1, RAD17, RAD18, RAD23A, RAD51,
RAD51AP1, RAD51B, RAD51C, RAD51D, RAD52, RAD54L, RAD9A, RAD9B, RAE1, RAET1K, RAF1, RAG1, RAI1, RAI14, RALA, RALB, RALGAPA1, RALGAPA2, RALGAPB, RALGDS, RALY, RAMAC, RANBP1, RANBP17, RANBP2,
RANBP3L, RANBP6, RANBP9, RANGAP1, RANGRF, RAP2A, RAP2B, RAP2C, RAPGEF1, RAPGEF3, RARA, RARB, RARS1, RARS2, RASA1, RASAL1, RASAL2, RASAL2-AS1, RASGRP3, RASGRP4, RASSF1, RASSF1-AS1, RASSF2, RASSF8-AS1, RASSF9,
RAVER1, RB1, RB1-DT, RB1CC1, RBAK, RBAK-RBAKDN, RBBP4, RBBP6, RBBP7, RBBP8, RBBP9, RBCK1, RBFOX2, RBKS, RBL1, RBL2, RBM10, RBM12, RBM14, RBM14-RBM4, RBM15B, RBM17, RBM19, RBM22, RBM23,
RBM24, RBM25, RBM27, RBM27-POU4F3, RBM28, RBM3, RBM33-DT, RBM34, RBM39, RBM4, RBM41, RBM42, RBM43, RBM45, RBM47, RBM48, RBM4B, RBM5, RBM6, RBM7, RBM8A, RBMS2, RBMX, RBMX2, RBMXL1,
RBP1, RBPJ, RBSN, RC3H2, RCAN1, RCAN2, RCC1, RCC1L, RCC2, RCC2-AS1, RCE1, RCHY1, RCN1, RCN2, RCOR1, RCOR3, RDH10-AS1, RDH11, RDH14, RDM1, RDX, RECQL, RECQL4, REEP3, REEP4,
REEP5, REL, REL-DT, RELA, RELB, RELL1, RELT, REPIN1, REPS1, RER1, RERE, RERG, RESF1, RETREG2, RETSAT, REX1BD, REXO1, REXO2, REXO4, REXO5, RFC1, RFC2, RFC3, RFC5, RFESD,
RFFL, RFK, RFX2, RFX5, RFX5-AS1, RFXANK, RGP1, RGS12, RGS14, RGS20, RGS5, RGS7, RGS9, RGS9BP, RHBDF1, RHCE, RHEBL1, RHOBTB2, RHOBTB3, RHOC, RHOF, RHOG, RHOQ, RHOT1, RHOT2,
RHPN2, RIBC1, RIBC2, RIC8A, RIC8B, RICTOR, RIDA, RIF1, RILP, RIMKLB, RIMS2, RING1, RINT1, RIOK2, RIT1, RITA1, RLF, RLIG1, RLIM, RMDN1, RMDN3, RMI1, RMI2, RMND1, RMND5B,
RMP24, RMRP, RN7SK, RN7SKP175, RN7SKP276, RN7SL150P, RN7SL153P, RN7SL2, RN7SL3, RN7SL446P, RN7SL521P, RN7SL525P, RN7SL688P, RN7SL736P, RN7SL774P, RN7SL832P, RNA5SP146, RNA5SP18, RNA5SP20, RNA5SP21, RNA5SP283, RNA5SP456, RNA5SP481, RNA5SP78, RNASE11,
RNASE4, RNASEH1, RNASEH1-DT, RNASEH2A, RNASEH2B, RNASEH2C, RNASEK, RNASEK-C17orf49, RND1, RND2, RND3, RNF10, RNF11, RNF113A, RNF115, RNF121, RNF123, RNF130, RNF138, RNF139, RNF139-DT, RNF14, RNF141, RNF146, RNF149,
RNF150, RNF157-AS1, RNF166, RNF185, RNF187, RNF19A, RNF19B, RNF20, RNF207, RNF213-AS1, RNF214, RNF216, RNF216P1, RNF220, RNF227, RNF24, RNF25, RNF26, RNF32, RNF32-DT, RNF38, RNF41, RNF43, RNF44, RNF5,
RNF6, RNF7, RNFT1, RNFT1-DT, RNGTT, RNMT, RNPC3, RNPC3-DT, RNU1-6P, RNU1-8P, RNU11, RNU12, RNU2-17P, RNU5A-1, RNU5A-8P, RNU5B-1, RNU5D-1, RNU5E-1, RNU5F-8P, RNU6-1039P, RNU6-1271P, RNU6-1276P, RNU6-1309P, RNU6-2, RNU6-409P,
RNU6-563P, RNU6-8, RNU6-883P, RNU6-9, RNU6-920P, RNU6-92P, RNU6ATAC, RNU6ATAC34P, RNU7-1, RNU7-27P, RNVU1-14, RNVU1-21, RNVU1-23, RNVU1-27, RNVU1-2A, RNVU1-3, RNVU1-34, RNVU1-4, RNVU1-6, RNY1, RNY4, RO60, ROBO1, ROBO3, ROMO1,
ROPN1L, ROR1, RORA, RORA-AS1, RP2, RP9, RPA1, RPA2, RPA3, RPAIN, RPAP1, RPAP2, RPAP3, RPE, RPF1, RPF2, RPGR, RPGRIP1L, RPH3AL, RPIA, RPL10, RPL10A, RPL11, RPL12, RPL13,
RPL13A, RPL13P5, RPL14, RPL15, RPL17, RPL17-C18orf32, RPL18, RPL18A, RPL19, RPL22, RPL22L1, RPL23, RPL23AP79, RPL24, RPL26, RPL26L1, RPL26L1-AS1, RPL27, RPL27A, RPL29, RPL3, RPL30, RPL31, RPL32, RPL32P27
